# regulation of muscle contraction (GO:0006937)

Organism: Caenorhabditis elegans
Source: WormEnrichr library GO Biological Process AutoRIF Predicted zscore
Set type: genes predicted for the term from their co-expression with genes already linked to it

Genes (200):
abts-3, acy-1, acy-3, aex-3, atgp-1, avr-14, B0198.3, bam-2, bug-1, C11E4.6, C26D10.6, C29H12.6, C34F6.10, camt-1, cca-1, ccb-1, cdh-1, cdk-14, cdka-1, ceh-18, cfi-1, che-3, ckr-2, cla-1, clip-1,
cmk-1, cpna-5, ctbp-1, deb-1, dep-1, dgk-1, dgk-5, DH11.5, dlk-1, dmsr-1, dnbp-1, dop-5, dyc-1, dyn-1, egl-10, egl-15, egl-19, egl-2, egl-30, egl-8, eps-8, exc-5, exc-7, F10E7.9, F21D12.3,
F28E10.1, F32B5.7, F42C5.9, F43B10.1, F54E4.3, feh-1, fln-2, fmil-1, frm-3, gar-2, gar-3, gbb-1, gbb-2, gfrl-1, gid-2, gpa-7, H01G02.3, H10E21.5, H11E01.3, hda-4, hif-1, hlb-1, hlh-30, ilcr-1, inx-1,
jac-1, jip-1, jnk-1, jph-1, K05F1.6, K09F5.6, kcc-2, kin-1, kin-2, kin-29, kin-36, klp-4, lec-3, lev-10, lgc-39, lim-9, lin-14, lin-2, madd-4, marc-5, max-1, mca-2, mfsd-6, mig-39, mpz-1,
mrp-1, ncx-2, nep-11, nep-2, nep-21, nep-26, nhr-1, nhr-3, nlg-1, nrx-1, pat-12, pat-2, pde-1, pde-4, pdfr-1, pef-1, pitp-1, plc-1, plx-2, ptl-1, ptp-1, ptp-3, qui-1, rbf-1, rga-5,
rgs-6, rhgf-1, rig-3, rpm-1, rpy-1, rrc-1, sad-1, saeg-1, seb-3, sem-4, shl-1, shn-1, sipa-1, slo-1, slo-2, sma-9, snf-11, soc-2, sol-1, sorb-1, spv-1, stn-1, syd-1, syg-1, T12A7.2,
T13H5.1, T23F2.2, T28D6.4, tag-180, tag-278, tax-6, tmc-1, tmem-24, tns-1, tom-1, tpa-1, twk-8, uig-1, unc-1, unc-10, unc-103, unc-104, unc-13, unc-14, unc-16, unc-18, unc-2, unc-36, unc-41, unc-43,
unc-44, unc-49, unc-53, unc-58, unc-64, unc-68, unc-7, unc-70, unc-73, unc-79, unc-80, unc-82, unc-83, unc-9, W03G11.4, W05F2.4, W05H12.1, wdr-62, Y34B4A.4, Y54G2A.26, Y64G10A.7, ZC190.4, zfh-2, ZK265.7, ZK287.1
